Transcription factor: SMAD5 (SMAD family member 5)
Species: Homo sapiens
Database: ChEA3 tissue library, breast
Content: genes co-expressed with the factor in samples of this tissue

Co-expressed genes (300):
SMARCAD1, SKIC3, MIB1, C5orf24, PDS5A, G3BP1, TASOR, AFF4, RPRD1A, ASCC3, RBM27, WASHC4, MTMR6, PANK3, AHCTF1, DNAJB14, ZMYM1, LTN1, RC3H2, MATR3, ETF1, HEATR1, OSBPL8, MFAP3, CHM,
NUP58, MTX3, CAMSAP2, ABCE1, SLC25A46, DCUN1D4, STXBP5, FBXO28, TNPO1, TRIP12, SCAMP1, UHMK1, CFAP97, CUL5, RLIM, APC, FASTKD2, AQR, IPO7, ZNF510, TRUB1, UTP15, ECPAS, NUP133, SOCS4,
FBXO38, ZZZ3, MIER3, LARP4, DESI2, ZNF770, SMARCA5, DHX15, ZBTB6, CEP120, FKTN, FCHO2, COPS2, SPCS3, ERBIN, RARS1, MBLAC2, DMXL1, ARL5A, NOC3L, IDE, XRN2, PKN2, ERCC6L2, SLC30A9,
PRMT3, FBXW11, PPP4R2, AASDHPPT, CSNK1G3, PI4K2B, WDR43, ELMOD2, SRFBP1, PIK3C2A, ZNF322, XPO4, ZBED6, LYSMD3, PRRC1, LRRC40, TBC1D23, NEDD1, OBI1, MAP3K7, RAP2A, WDR36, RB1, ICE1, XRCC5,
SEC24A, ASNSD1, CSNK1A1, NEK7, EXOC8, CAB39, RBM12, PIKFYVE, ETAA1, MARCHF7, DDX21, DNAJC13, KIF14, CHUK, CDC23, HECTD1, APPL1, ARL5B, PRPF40A, RECQL, TRAPPC8, ITCH, FEM1B, ZBTB41, LRPPRC,
ATR, PHF6, CREB1, PARG, GEMIN5, GNPDA2, ARHGAP5, CD2AP, GFM2, GABPA, ATF2, WRN, ELP1, SPRTN, ARK2N, PTPN11, CAND1, ATP11C, ZNF146, LNPK, PPP4R1, CAPZA1, NFXL1, G2E3, NCKAP1,
FNIP1, TRAPPC11, UBE3C, IPO11, WAPL, DHX9, ERCC6, ZNF484, HAUS6, EFR3A, ATL3, RANBP2, PPAT, GRPEL2, ABCB10, FAM199X, PGM2, SHLD2, SELENOI, COPB1, POLR1B, BBS10, PTPN13, ATAD1, MAK16,
UBQLN1, ADSS2, KPNA3, SP3, ZBTB33, ZMYM4, CCNT1, TMOD3, KIF5B, TMED7, ABRAXAS2, CCNG1, DPY19L4, MOB1A, ASAP2, NAA15, YTHDC2, BNIP2, ZNF644, STAG1, ATP11B, EDEM3, FHIP2A, ARFIP1, TRPC1,
WDCP, ZC3H11A, RAB3GAP2, TXNDC9, DIS3, EIF3E, MANEA, FANCM, XPO1, LIN7C, C3orf38, STRN, ZNF112, OTUD4, TMX1, CARNMT1, SETX, AGGF1, FUBP1, CLOCK, TMEM184C, IBTK, WDR3, NCBP1, PIK3R4,
ZFYVE9, CMTR2, FAM20B, EXOC1, URB2, CUL2, BTBD1, MAN2A1, TTC27, SLC25A32, POLR2M, TOMM20, ZDHHC20, UBR3, PIBF1, SUPT16H, G3BP2, RNGTT, SLC38A2, BLZF1, IQGAP1, REEP3, ARHGAP12, HOMER1, FAR1,
AKAP11, RNF6, MTREX, RAD17, API5, SNX14, ZNF148, OPA1, PAQR3, TRMT5, WDR35, GTF3C3, ZNF24, BBS7, KIF20B, KLHL11, HS2ST1, NDUFS1, ASPM, MIOS, RANBP6, TOPBP1, NPM1, LRBA, GNAI3,
AGPAT5, NUDCD1, LIG4, AP3B1, SPTLC1, ZNF670, EPRS1, GTF2A1, SMIM15, VMA21, RPE, DCAF17, SLK, MMADHC, SETD7, GPSM2, ZNF654, TFB2M, NUP98, OXR1, ALKBH8, PHF3, TRIM23, ACAP2, MAP4K3
